Organism: Homo sapiens
Source: Human Phenotype Ontology gene annotations

Genes with this phenotype in their diseases (2):
- FADD (Fas associated via death domain): FADD-related immunodeficiency (OMIM:613759, 1/4)
- SMAD2 (SMAD family member 2): congenital heart defects, multiple types, 8, with or without heterotaxy (OMIM:619657, 1/2)

Phenotype: Left superior vena cava draining directly to the left atrium
A persistent left superior vena cava (PLSVC) that drains into the left atrium instead of the right atrium via the coronary sinus, resulting in a right to left sided shunt.
Identifier: HP:0011669
Parent terms: is a Bilateral superior vena cava
